Organism: Homo sapiens
Source: Probes & Drugs

Targets (5):
- PARP6 (poly(ADP-ribose) polymerase family member 6): inhibitor; biochemical pActivity 7.08; cellular pActivity 7.08
- PARP1 (poly(ADP-ribose) polymerase 1): inhibitor; biochemical pActivity 7.52
- PARP3 (poly(ADP-ribose) polymerase family member 3): biochemical pActivity 5.55
- TNKS (tankyrase): cellular pActivity 5.5
- PARP2 (poly(ADP-ribose) polymerase 2): inhibitor; biochemical pActivity 7.52

Compound: AZ0108
